Organism: Homo sapiens
Source: Harmonizome dataset Pathway Commons Protein-Protein Interactions
Set type: interacting protein
Association: protein-protein associations from low-throughput or high-throughput protein-protein interaction data
Measurement: association by data aggregation

Genes (2404):
B3GAT3, QPCTL, STK10, RPL7, PLCD3, TRIM41, RPL30, EIF2AK4, EIF3F, MCM4, EPB41L3, LGALS4, SMARCA4, TPD52, MSH6, PXN, RRAS, POFUT1, MFHAS1, SYNCRIP, ATP5PO, CAMK2B, APOB, SAR1B, MAP1B,
HACD3, FAF2, GNPAT, CDC23, CCDC6, ZFAND5, LTV1, KRT17, HNRNPA3, ETV6, PAX8, RPL35A, NEDD4, AZGP1, STK33, FLNA, ATP6V1E1, TUBA1C, TCP1, ST13, MARCKS, TIMM9, IPO4, NUP210, PTPN9,
NUP88, CTR9, SFPQ, SAMD9L, PAWR, VPS28, KRT6A, AP2S1, PYGB, AGPS, FAM120A, PFKL, SNRPF, NCOA5, NASP, RHEB, LGMN, TFF2, PML, H1-2, ECH1, MTAP, GPI, RAB35, FERMT3,
ALDH18A1, NAXE, YWHAZ, FLT1, PSMB3, RPS6KA1, KBTBD7, NEK6, IGHG2, DOCK7, HIPK1, ELMO1, ITSN2, SERPINB6, SUPT16H, SRSF5, AP3B1, SUZ12, FTSJ3, MYG1, RPL23A, SERPINB5, CYP4F12, FOXK1, FOSL2,
DDX24, MYO1C, USP48, GNAS, PDIA6, GLUD1, OLFM2, ARID4B, CLTC, EPS15L1, FARSA, MAPK1, PSMD6, TIMM50, RPS8, H2AC19, LTN1, CYFIP2, GAPDH, ACSS2, XPO7, H2BC13, MSH5, RTN4, CELF2,
LYPD3, NUP188, CCNB1, DNAJC7, SNAP23, C4A, ACSL5, USP15, LSM12, YBEY, ATM, FLT4, DDX6, OLA1, ATP2A3, EEF2, VAMP8, SIPA1, PCBP2, ALDH7A1, TDG, CDC26, ARHGAP32, PABPC4, C11orf58,
PRPF4, SERPINH1, GSTM1, WBP2, PRKG2, MAST4, TP53I3, MET, KCNG3, CHAF1B, SKI, EBF4, PSMD4, CORO1C, H2AC21, GLMN, DARS1, WEE1, CUL2, RUVBL1, VDAC3, RBMX, LARP1, ALDH8A1, SMC6,
CLTCL1, ACOT8, PPP6R3, PSMA5, GMPS, SNRPD1, WIPF1, CCT4, NTPCR, PSMD2, GOT2, HEXA, ACTG2, NCOR1, KCNH2, SLC3A2, RPS11, CNOT7, AKT3, PPP1R12A, RPS6KA3, NPEPPS, TERF1, RPS10, HDLBP,
CNOT6L, RPS26, FUBP1, POTEKP, MARCKSL1, NDUFS1, UACA, TTN, YME1L1, IGF2BP3, SUMO2, CHD4, JAK2, MAP4K2, MYC, LYPLA1, ASS1, CNOT4, EIF4A1, KRT80, ENO1, CSNK1A1, YTHDC2, NCBP1, PPP2CA,
SHC1, HLA-DRB5, CDK4, ARHGEF11, RET, TXNDC5, MARK4, PTBP1, IGKV1-5, TMX1, NSDHL, EXOSC3, BMX, HDAC5, POLR2A, COX6C, PSMA7, GSK3A, H2BC3, SF3B2, ATP6V1G2, UNC80, DGKH, RELA, MRPS11,
TUBB, MUC3A, JUN, DHRS2, ERLIN2, GABARAPL2, GYG1, COPB2, GYS1, CYTH3, HBZ, BAHCC1, ABHD10, PSMD1, COPS6, CALR, TUFM, CCT8, EIF5B, FSCN1, S100A11, HLA-DRA, BASP1, AAR2, RPS9,
TNFRSF18, MRPS23, RPN1, ATP1A1, RPL10, DTD1, CLIC1, EP400P1, COPS3, CNDP2, PITPNB, VAPA, KCNAB1, AGO3, HLA-DRB1, VPS35, NFKB1, SMN2, RPS6KA4, VPS26A, SDHB, DYNLL1, KIF26A, TUBA4A, DDX18,
PDZD8, NAV3, EIF3M, SMC4, COASY, STOX2, RCBTB1, POLR1B, NPR1, ABCE1, TSLIG3A, KRT14, DNMT1, H2BC9, HSPA8, TUBA1A, TINF2, HDAC3, SPRR2E, INA, PTCD3, PDCD10, RPL28, TACSTD2, RAB2A,
GCN1, PDHA2, RPS3A, RAN, RIMS2, CHUK, PLIN3, SRRT, PTER, COMT, H2BC21, ATG3, PACSIN3, MCM6, RPS27, FOXK2, CKAP5, FOLR1, GALK1, EMD, ROCK1, PTGES2, SLC25A4, MX1, CSNK2A1,
STK38, VAT1, PRRC2A, PRG4, LONP1, ACTG1, NDUFA2, KIF20B, MACF1, IPO11, SSBP1, NR1D1, LRRC59, MTREX, USP36, PLA1A, GNL3, DYNC1H1, PGAM1, SAR1A, SF3B3, NSUN2, SPIN1, TENM3, FAM110A,
ACOT13, EIF4G1, ARHGAP8, MATR3, KCTD3, WNK1, PDCD5, RTN4RL2, TAB1, EIF3L, ARR3, TSSK2, RNF185, HSD17B10, ACTR2, EEA1, CYBA, H2BC11, PRMT5, PDIA4, NACA4P, GLRX3, CKAP4, HSPA1L, BABAM2,
ZNF541, ITGB4, ANXA11, NBR1, ITGA2, SNRPB2, SRSF7, TALDO1, HSPG2, THOC6, ABCD3, CDC5L, CNOT10, CCDC22, DYRK1B, EIF3K, EHD1, HLA-DRB3, RPL12, ADAP1, GTPBP4, SSR4, ALDH9A1, ZNF207, CCNO,
RPL26, AGK, EPN1, TFAM, LDHA, SRSF4, EHHADH, PDLIM4, BICRA, PSMA3, CAMK2G, TUBB6, CMBL, SRSF11, PDAP1, YLPM1, MYOC, MCM5, JAK3, PRDX4, SEC31A, SUMO3, NHERF1, HUWE1, RBBP7,
STOML2, MYO18A, NDRG1, HP1BP3, SEC23B, H1-1, ARF3, TARS1, RAB5C, FKBP10, PKN2, PA2G4, CACYBP, POC1A, MELK, HSP90AA1, DDX3X, FASN, SNRNP27, MYL6, APP, DNAJC10, RSU1, RPL34, NPC1L1,
FANCM, MTRF1, RPS16, ULK3, INPP4B, ZYX, MYO6, RALB, RRP12, ZWILCH, SCRIB, CDK7, PDPK1, SPTBN1, TBC1D15, TOR1B, GGH, GEMIN4, HERC1, HEBP1, HELLS, APOE, AIMP1, PLEK2, HSPA9,
COXFA4, AIFM2, RAB10, ATG16L1, PGM2, RPS17, PRKAG2, HLA-DRB4, RBMXL2, PRKAR2A, CSNK2B, RPS3, ACADVL, MDH1, PGAM2, PPIP5K2, NCLN, DSG2, EXOSC5, TP53, MYO1D, CTSH, MRPS28, SNRPA1, MRGBP,
ALDOA, ATP2A2, MAP4, NAA38, CRY2, MCTP2, RALY, RBM10, COPS8, ABCF1, TP53BP1, FRMPD4, LRRC15, PPP2R3B, HDHD5, PSMC2, S100A4, DIMT1, SPTBN2, PPA1, GM2A, XRCC5, TBKBP1, IQSEC1, FLII,
ATP6V1H, SMC2, GAPVD1, TPR, PLOD1, POLR1F, TBC1D2B, FIS1, PIP, GNE, CDC73, TLN1, CBLB, SERPINB4, CFL2, RPSA, HCFC2, GSTM3, TUBA3C, CAMKK2, HSP90AB1, SRP14, KRT35, ARG1, KIF24,
SRP68, KIF2A, LMNB1, PFDN2, SRSF3, CAVIN1, RAB1A, YARS1, UCHL5, EXOSC9, SNRPE, CCP110, DPM3, PAN2, PEBP1, SNU13, POLD1, FEN1, MYH11, XPO5, ATP6V1D, SNRPB, RPS6, H2AC1, YWHAB,
LIMS1, H3C2, PSMB4, AHCY, FYCO1, TOP2A, NAIP, TENM2, EPHA8, NEK1, SCAP, PRMT1, CAPZB, CPNE8, CD46, ACAT2, VPS4A, GSTO1, ANAPC4, FZD10, OPHN1, ITPR3, ZNF326, MAP3K11, GAR1,
MAP3K2, GSTP1, RRP1B, PPP3CB, ATP6V1A, DHX58, ANXA7, ARRB2, ACTN4, BOLA2, HIF1A, PKP1, MAPKAPK5, IQGAP3, GSN, UCK2, SLC1A5, IDI1, SMARCA5, KRAS, GABRR1, CAVIN3, SRI, NARS1, DNAJB12,
S100A8, MYH1, PRDX5, ARHGEF12, DBN1, PRPF19, CNGA3, TTC39B, SLC25A11, NUP214, RBM12, XKRX, MRPS34, YWHAE, RCN1, EIF5A2, HIP1, RFC1, NONO, RPP14, RAB11A, CBX3, ABL2, RCC2, CS,
RPL10L, AP2A2, COL8A1, BRIX1, UBC, KLC1, CBS, RACGAP1, TUBA1B, EWSR1, SEPTIN11, CYTH1, AKAP1, AZI2, YAE1, FAR2, DSTN, CAPZA1, XPO4, KRT27, TEX10, MYL12B, ACTR3, HEBP2, RPL14,
UQCRC2, MCC, SNX5, KRT9, FGFR1, CUL4A, MCM3, DHX30, ROS1, PRKAA2, H2AC4, UQCRC1, TYRO3, SRPK2, TCOF1, POP4, PRKCA, PEPD, SHBG, NUP93, NIP7, PRKCSH, CYTH2, FDFT1, EPHB3,
HMBOX1, ABLIM1, CYFIP1, SENP3, POLR2E, USP39, TNIK, PIK3C2A, KRT4, CAPRIN1, FBXO22, RPL27, BZW1, PPID, MED14, PAK6, AGFG1, PABPN1, NPM1, POLG, DAPK3, SNAPIN, SLIRP, NRDC, CENPV,
RPS7, RPL6, LRPPRC, RTRAF, UNC45A, YBX3, MST1R, NME1, THOC2, RRBP1, MTPN, LUZP1, VTN, HTRA1, VIM, KHDRBS1, AIFM1, MAP1LC3A, SH3GL2, NOLC1, PRKCE, CALD1, SLC25A24, EIF3D, FLNB,
WASF1, IDE, ACADM, DIP2B, CEP170, RPP30, TEX2, FAM110B, COMMD5, SPR, UGDH, TNPO1, TPM1, ELP1, PFKP, MRE11, P4HB, RPS28, MTHFD1, SNRPA, ATP5MG, GRPEL1, FIG4, PLRG1, GNAI2,
U2SURP, UBA52, CARM1, KTN1, RPS13, EP400, MRPS6, RAB33B, SF3A1, VCP, HLA-A, CLTA, RPL37A, SUCLG1, RANBP9, PRPF6, SNRPD2, DKC1, PAK2, RPL11, RPS29, RPL27A, CTTN, AP3D1, H2BC14,
CDKN1A, KARS1, PRKAB2, KRT2, KMT2A, CPA1, FNTB, MOV10, RARS1, CFAP91, PPP2R1A, RBM12B, P4HA2, ATF2, DIAPH1, ERP44, SHANK2, RPL15, WASF2, ABCA1, ANXA3, APMAP, CD9, XRN2, PFKFB2,
TANK, ANAPC7, STOM, PRKD3, IQGAP1, MVP, DENND3, PYCR2, PITX2, AP3B2, MAPK14, XYLT1, ATAD3A, S100A10, MAGED2, FYN, GOT1, CNBP, CEP97, POLR1A, DDX41, AP2A1, LRRC47, UBE3C, CRKL,
DDX39A, ANXA5, RRP1, MMS19, IARS2, RPL31, NSF, GART, AGR2, RTCB, AFDN, MACROD1, BUB3, SPRR2A, SELENBP1, PLCB3, NCOA7, LDHB, ARPC2, AAMP, NME2P1, CANX, MARS1, FBL, NAGK,
USP10, MTHFD2, PRKCI, ANK2, BRD10, MRTFA, ST13P4, SERPINB13, YES1, CALU, SNRNP200, GPR158, MPRIP, POFUT2, SMTN, RAP2B, RPS21, KRT7, YWHAH, SEC23A, NLK, DUSP23, AIP, UBA5, PRDX2,
BROX, PALM2AKAP2, DGKZ, SYK, ACOX1, RPA2, PPP2R2D, VASP, PRDX3, BEAN1, EIF2S3, SLC16A1, CLEC11A, PPIA, EPPK1, GRB7, EZH2, PRKCQ, DNAJC13, TIAL1, GNB1L, TRPM1, CNOT1, H3C15, MAP3K7,
ANKFY1, PURA, UBAP2L, STXBP5, EEF1D, RIGI, KIF12, LRRK2, CD81, ETV3, PDLIM5, RPL26L1, IFT54, TUBB2B, SEPTIN2, CDC27, C1QBP, ILF2, KRT10, RAE1, COPRS, RRM1, SH3RF1, DYNC1LI1, MYO1E,
RFC2, NUCLEOLIN, BSN, RAB14, CALM1, HSD17B4, PSMB2, KIF5B, EGLN3, STRAP, SUMF2, PSMC5, SQOR, FLOT1, ACTA2, AGPAT1, AURKB, SART3, MIF, KLC4, RAB5B, HNRNPDL, KRT75, PSMA4, EFHD2,
EIF3C, KPNA2, ALDH1B1, CIRBP, RAC2, RBBP4, NUP155, PIM1, PPIH, TMC1, PFN2, NOP10, SRSF10, ABCG2, PAFAH1B2, ENO3, MARK1, ALDH2, SLC25A5, ACP1, NAA15, POF1B, LGALS3, NAT10, RPL7A,
RXRA, PDCD6IP, GAK, RBM4B, UBA2, RAP1B, IGF2R, MDH2, TIMM44, ACACB, RALA, BANF1, SEC61B, EPC1, ATIC, ARPC4, RANBP1, FNIP1, EIF3B, C18orf32, NUDT21, BAG6, NXF1, PSMC4, LRRFIP2,
SMAD4, NUMA1, RC3H2, TECR, MDM2, SERPINB12, NDUFB4, PER2, PARP1, ALPP, LCN12, DYNC1I2, UBTF, CYP4Z2P, LEO1, CHEK2, RPL17, FANCI, PRP4K, FSD1, MYL1, HNRNPF, SF1, NEK9, ARFGAP1,
H2AZ1, PDS5A, COPG1, RHOC, S100A6, LYAR, PPIB, ETFA, GSTK1, AP2B1, SRP54, AXIN1, EPAS1, LTK, R3HDM2, EEF1A2, HNRNPK, ACLY, RRAS2, ATR, SNX1, ARF6, OAT, RPS20, G6PD,
SHE, MINPP1, MOB1A, KRT5, EXOC3, ITGAV, CCDC88C, KHSRP, MAP7D1, BRSK1, AKAP12, PLEC, THRAP3, PTGES3, TTLL12, H2AZ2, PREX2, CAT, MERTK, NUDT1, NIF3L1, PGD, POLR1G, GUCY2F, SKP1,
DLST, STX4, MAP3K5, ACAT1, AFG3L2, VDAC2, MAPRE1, CTNND1, HSP90AB2P, CNN2, IKBKE, PRXL2A, CLIC2, RPL4, SOD2, DCD, BTF3, PRDX1, HIBCH, NOC3L, CNOT2, TYMS, LRP11, UBB, EXOSC2,
PSMB6, VCL, MYO3B, COG4, MGMT, DUSP15, VDAC1, IDH1, GTF2I, PAK5, REPS1, TGM1, SRSF9, UQCRFS1, DACT1, TRAP1, STON2, COPS5, HPRT1, PRKAB1, HTT, F7, PGM3, ANXA8L1, NDUFA9,
KIF3A, TUBB2A, HYOU1, TEK, SNRNP70, HERC2, MAP2K1, ENTR1, PDXK, FLCN, CUL9, ERH, CPOX, PRKDC, CASP3, CBR3, CBFB, BMI1, EPHA5, FZR1, NACA, SARS1, DRG1, LETM2, BIN1,
TBL2, ABL1, UBE2N, BAG4, NDUFA5, PPM1A, VPS45, CPSF7, CAP1, SLC2A1, CCNA2, HIRA, JUP, ANLN, TF, SRP72, HNRNPCL1, SRSF6, HSPB1, CYC1, PNP, HK1, HOXA10, SIPA1L3, WDR26,
DDX42, CSN2, TRRAP, ARAF, PDHB, SEC24C, PRPF8, CRY1, MATN4, GP1BB, PIGS, EIF4G3, MYL6B, PSPC1, LARP4B, PFKFB3, KRT73, COPG2, DDX1, SMAP2, HTATSF1, MIDEAS, H2AC13, NUDC, CCAR1,
PPT1, FGFR2, TLE3, SMAP1, CUL3, PIK3R2, LRBA, CDK17, AKR1C1, SLC25A3, AP1G2, MYL4, UBL5, MSN, ITGA4, ARHGDIB, ZNF106, AARS1, PLOD2, MSI2, SAFB2, RDX, TBK1, SAMHD1, COG5,
CD44, KRT3, MSH2, SSB, APOBEC3B, SIN3A, TTC9C, MAPK3, CPAP, UBE2NL, KANK4, ACBD5, SLC25A10, PTPN11, SNRPG, CSNK1A1L, KYAT3, LCP1, RPS23, GALE, CDKN1B, OPA1, PABPC3, LGALS3BP, PKN1,
CA2, LYZ, PES1, HMGA1, XPOT, AIMP2, PHF20, DHX36, CHMP2A, PKLR, RO60, KRT8, IRS4, YAF2, EP300, ARPC3, ACSL4, DYNLRB1, NECAP2, OBI1, ITGAL, AP3S1, EIF2AK2, CUL1, MIB1,
SFN, TRIM45, C11orf68, PCMT1, CFL1, CNTN5, CPSF2, RAP2C, SVIL, TOR1A, PI4KA, LRP4, NUP133, RPL36, PSMB1, ERBB2, GFM1, POLR1E, SF3A3, PSMD11, CHMP4B, SPECC1L, FCSK, THRA, VPS13B,
RBM22, RPA1, DNM1, PKMYT1, PSMD12, NAA10, DMD, DAB2, ERBIN, BSG, KRT6C, RPS6KA5, KRT19, ABAT, SMARCC1, LUC7L2, TK1, MISP, DLD, GPC6, CAD, RASSF5, IKBKB, CSMD2, SDHA,
MAPRE2, SEPTIN9, NAPG, NADSYN1, KRT77, CDK5RAP2, PSMA6, PSAT1, PPP2R2A, SDC3, TRIM28, GNB4, SPTLC1, TSC22D4, ESD, PCBP1, HADHB, MAP1LC3B, IQCB1, PFN1, EIF4H, HSPD1, CYP2U1, CLINT1, DNAAF5,
LIN7A, RUVBL2, NQO2, CHEK1, DIXDC1, KRT24, ARFGEF2, EPB41L2, HSPE1, MAP3K14, PLAA, ATP5F1B, SIK3, BPTF, PRKACA, PTCH2, LBX2, MAP2K2, ERAP1, KRT33B, HDAC1, SURF4, PTK2B, H2BC12L, TWF2,
BAG2, ZBTB18, DCLK2, WDCP, RPL21, PRR11, IGSF8, SET, SAFB, KRT85, SPATA31H1, CSTB, AKT1, CDK13, GANAB, PPP1CB, APEX1, EPDR1, P3H1, PRDX6, S100A2, MSMO1, CTSA, EMG1, SCCPDH,
ARL2, TPM4, LASP1, ITGB1, NANS, MPP2, CTBP1, ARHGAP1, KRT76, DUT, GNAI1, GOLGA7, CD59, CALML5, CEP55, AHNAK, RPL3, TMEM109, PDHA1, SLC50A1, TMPRSS11A, RANBP6, HNRNPA2B1, HLA-H, PIN1,
DNM2, DCTN2, GLB1, TNRC6B, RPL19, RBM15, HSP90AA2P, RPL18, UTP18, CSF1, IPO7, HDAC2, HSPH1, RPS4X, COPE, RPL32, SRSF2, BEND5, RAC1, NOP58, PHB2, IL1B, MYBBP1A, PLOD3, FLNC,
DENND6B, SGTA, TMEM160, SEC11C, H3-3A, LMNA, CNOT9, VAV2, HSDL2, HEATR1, STK25, HNRNPC, PABIR1, RAB11B, MYH9, RAB39A, LRP1B, SARNP, ESYT2, KNTC1, NFIL3, SACS, EEF1A1, CTPS1, DPY30,
DIRAS2, KIDINS220, TRIM25, EIF3I, TTBK2, TGM3, SMARCC2, ARF4, CYCS, EPHA2, FAM222B, RPRD2, CACNA1G, CBR1, VAC14, IDS, FAM222A, EIF4A3, PPP2R2B, TPI1, COG1, DDR1, PPP1R9B, POLR3A, IQGAP2,
GTF3C4, KYNU, CDK1, NTRK2, SMYD4, HNRNPM, LANCL1, GNG12, AP4B1, SMCHD1, FAM91A1, PRRC2C, TOP1, LSM2, SRM, GMFB, COPS7A, NEXN, TFRC, CCT3, SERPINB3, DDX20, SNX19, EPHB4, LMO7,
UTRN, SPIN3, EIF3H, MVB12A, PASK, MYCBP2, SUCLG2, CTNNB1, SEC22B, FGFR3, SKP2, STAT1, NAT1, KLF10, CASP10, NFIC, KBTBD6, TOX2, LOX, TRABD2A, DDX51, ANAPC2, TFG, NTRK3, AGL,
CNOT3, COQ8A, ZNF638, EXOSC1, RALGAPA1, FAM117B, EIF3A, PPP3CA, MAP3K1, HMGB2, H2BC17, RPL8, TUBG1, ASNS, MRPL43, DHX9, XPNPEP3, GMDS, GLO1, ZBTB40, MCCC2, PAICS, MYO1B, PEF1, RPS6KA6,
DCPH1, FGFR4, TRIM63, ALB, SIK2, BZW2, EIF4B, FER, PPP1CC, UBE2L3, EGLN1, MAPK8, TRIM69, FOXC2, CSK, TRIM29, RAG1, COPS2, COPA, ACO2, KIT, YBX1, PACS1, EPCAM, DPF2,
UBE2M, MPG, GLUD2, HNRNPUL1, TSR2, TGM2, SLFN5, TNR, ITGA6, KRT71, PADI2, RPL38, U2AF2, BPNT1, RAB7A, HSPA1B, HDAC6, TUT4, G3BP2, SLC25A22, HSF1, EPS15, SRP9, H2AX, GOLGA2,
KANK2, GARS1, DOK7, SSRP1, SYNPO, GPA33, SNRPD3, RUNX1, RPS15, OXSR1, CSF1R, EEF1B2, UBA1, DDOST, CALCOCO2, TUBB1, GFPT1, RPS24, DAPK1, RGS3, BRWD1, MARK3, PSMD9, PPA2, PMVK,
MYO1A, QKI, DYRK3, TSR1, SMARCB1, KEAP1, CAPN1, SBNO2, TUBA8, PPIF, CDK2, SERBP1, KRT82, MLEC, U2AF1, PUS1, NUP98, GSK3B, NUP160, LARS1, PDE4DIP, TPM3, CDC25C, ERLIN1, ANKHD1,
DDX39B, CPT1A, PROSER2, ARF5, ZNF703, DST, SLC25A1, MCF2L2, ABLIM3, MRPL13, ANXA2, HMGB1, DDX21, SGPL1, SOS1, ATG7, QPCT, RABL6, TUBB3, PPP1CA, CNP, CPM, TPD52L2, TMED9, STARD10,
LAMB2, CAMK2D, CCM2L, ARHGAP17, TIA1, FLG, CBARP, COG7, RAD50, DIS3, MRPS14, ACTL6A, ATP6V1B2, BYSL, NAP1L4, ACTB, TAF2, CASS4, HNRNPH2, SNRNP40, VPS51, TKT, FH, GLA, CPSF6,
KLHL12, SMU1, CCT7, STAU1, TRAK1, MAD1L1, DNAH8, DSC2, TAF15, PABPC1, FRMD6, NCKAP1, BLVRB, BCAP31, WDR11, CPS1, SETD3, RNPS1, DNAJA1, DES, UBR4, RPS27L, PHF5A, ARF1, KALRN,
KRT6B, MAT2A, MRTO4, PDGFRA, RPL29, AP2M1, SYNE1, PWP1, SPECC1, CSE1L, MDN1, ZNF586, PSMC3, WDR36, CAND1, ESYT1, NUP35, PYGL, MAPK12, RPLP1, PSMA2, BACH1, ARPC5, FNTA, RMDN1,
MARK2, CHTOP, CAPZA2, PCM1, RC3H1, PRKCB, LGALS1, PGAM5, IARS1, RBM34, TNK1, ANXA1, RPS25, MAP1S, SRRM2, FBXO6, PDIA3, MPP1, ZCCHC3, RBM14, AHSG, MED12L, WDR1, SDF4, ESPL1,
EIF3G, HRNR, PIGK, AHNAK2, LIMA1, LLGL2, CSTA, COG6, IGF2BP2, VAV3, MYOCD, RPS15A, F8, ENO2, LAS1L, ASAH1, CKB, IFRD1, USO1, AGO2, TXN, YTHDF2, MUC5AC, TMOD2, PSMD13,
PHB1, TAF1, SOCS3, SORBS2, SEPTIN7, NCAPG, ZC3H15, NDUFS3, PER1, SPINDOC, FLG2, ITGA5, RAD23B, CCNT1, ARCN1, ZC3H18, EHD4, HSP90B1, WAC, ST6GALNAC6, HSPA4L, PLA2G4A, CENPF, BMP2K, EPB41,
PRKAA1, LBR, ACAA1, FUS, ARHGEF1, LDHAL6A, LYPLA2, GRB2, RBM15B, PRPF39, NUP205, S100A9, DMTN, RUNX2, SERPINB1, DHX29, KRT18, SNX2, PSMD3, HLA-B, PLLP, ATG4B, POC1B, TBC1D4, PLS3,
RPL10A, IMMT, STAT5B, EIF2S2, KRT13, RPL5, MAP3K3, ZC3H7B, PSMG2, RPN2, RAB11FIP5, OTUB1, ERP29, FN1, UBQLN1, WDR5, ATP5F1C, SAG, PTK2, CLIC5, AKAP11, MAP1A, ARPC1A, DAGLB, RACK1,
DGKG, TPP1, ANXA4, KRT16, RPS6KA2, RPL18A, CDC42EP1, ATP6V1C1, ILF3, SEC61A1, STXBP3, VSNL1, TPH1, CTSD, HSPA5, UBQLN2, KPNB1, VTA1, KRT78, DTYMK, SCIN, PCNA, ZRANB2, TMED2, AK2,
COPS7B, COPZ1, RBFOX2, ANP32B, SACK1H, EXOC4, HNF4A, DHX16, HNRNPUL2, MYL12A, MYH14, SNAP91, ADNP, RPS4Y1, S100A16, MAP7, ISG15, TMEM33, TMED10, GABARAP, HNRNPA1, STX3, CYP2C8, BCLAF1, WDR48,
FANCD2, PHLDB1, PHKA2, CASZ1, HNRNPA0, DGAT2L7P, EIF5, CCT6A, ADAMTS20, ZNF740, PDLIM7, PALD1, STAT3, SCP2, TJP1, AAK1, IGKC, GRWD1, ACTR1B, VSIG8, MYO1F, HNRNPA1L2, MRPS22, HSPA7, ALDH3A2,
EXOSC10, GLS, AJAP1, KIAA0319, KRT31, TRPS1, NCOR2, ARPC5L, DPM1, ANXA8, CDK5, CAPG, ANAPC1, RPS19, TKFC, TMOD3, IGHA1, DDX5, PTGS2, MAX, SUPT5H, CNOT8, H4C6, MOGS, MMP2,
ZNF354B, RPS12, SNX24, YWHAG, RBM28, H1-10, UBE2O, MROH1, WDR45B, EEF1G, ALDOC, SHMT1, ECPAS, TMEM131L, RBM39, TRPV4, YWHAQ, ARHGAP21, UBXN1, PRKD1, SLC25A12, GFAP, STK38L, AURKA, ATG4A,
DNM1L, ACSM3, PRKAG1, DNAJB1, UBR5, STBD1, VCAM1, HBA2, TOR1AIP1, FARSB, APOBEC3C, MAPKAPK2, PRKAR1A, RAB15, RAF1, PAIP2, CDC25A, ATP5F1A, IPO5, SQSTM1, NPLOC4, HNRNPU, DSG1, DSG4, IGF2BP1,
RPLP2, EEF1E1, ALPK3, EZR, SGO2, ZCCHC8, RFC4, TRIM21, MAPKAPK3, ALYREF, ZZEF1, TNK2, ABCB1, TPM2, SRPK1, PHF6, RBM3, DNAJA2, ARRB1, PAPOLA, ARHGEF6, PHGDH, ETHE1, MCM2, FASTKD1,
POLR2C, FERMT2, PDCD6, PLS1, RPLP0, PLEKHH1, COPB1, NME2, RPTN, SERPINB2, PSMG1, BACH2, TNPO2, GPN1, CLU, STRN3, CHLSN, KRT15, SRSF1, MRPL14, DSC1, PRPF38B, NIPSNAP2, NUAK1, BUB1,
MYDGF, SFXN1, UPF1, RBFA, PICALM, RPS14, MAPK13, SRPX, CCT2, SLC25A6, CNOT11, POTEE, ACSL3, RNH1, AP1B1, HNRNPH3, MTHFD1L, SUB1, TMPO, HADHA, MEF2A, DDB1, PCK2, GABARAPL1, DLAT,
SUMO1, HNRNPH1, ACAD9, RAI14, FLOT2, EFTUD2, RPL24, STRBP, PPM1B, PSMC6, NUP107, PUF60, AGO1, DGKE, LAP3, SNRPC, PRPH, MAGI1, CTNNA1, HNRNPD, MEF2D, NPTX2, RPL22, WDR77, COLGALT1,
ABRA, BCKDHA, PPL, EIF5A, ACTN1, PRKCD, CCT5, ACTA1, PCIF1, RAB2B, SPRR2B, CKS2, OSBP, FAU, MAGEB10, KRT1, ERO1A, H1-5, CARF, ZW10, THOC1, RANBP2, XPO1, GDI1, PTPN1,
PHACTR4, SLC25A13, AHSA1, TUBB4A, DHX15, ACTC1, SEC24A, SCYL2, LGALS7B, PAFAH1B3, TXNDC12, PCBD1, CDSN, NDUFV2, RCC1, MYH10, PYCR1, RBBP6, AGRN, PELP1, PDE4D, CLSTN1, PIP4K2C, KDR, HSPA6,
NOMO2, TYMP, NFYA, DNAH3, CNOT12, H1-4, GDI2, ARID5B, EDC4, IDH2, TSPAN8, ALK, RAB6A, DAZAP1, APLP1, NOP56, RSL1D1, OBSCN, RPS2, BCL2L2-PABPN1, FKBP4, TUBB4B, PGK1, IGHM, NSMAF,
RANGAP1, ZNFX1, NAP1L1, APRT, SHMT2, TAGLN2, AKAP9, CDKN1C, STK3, FKBP1A, LYN, SMC1A, CUL5, BLK, OTUD4, IMPDH2, STIP1, CKS1B, ABCA9, TRA2A, NUDT4, G3BP1, IL16, CAMK1D, HNRNPR,
EIF3E, IRGQ, DDX17, ADD3, NOM1, RPL13A, RPL13, SMG1, C11ORF48, ARL1, HOXB5, SND1, DDX47, TPT1, ZFHX3, RCN2, GNB1, RPL23, ELFN1, FTO, EGFR, CSNK2A2, RASSF1, RPL35, ADD1,
WDFY3, GNB2, ACACA, TNS2, CLTB, COPS4, PSMD5, GEMIN5, ELAVL1, PRPS2, RPS5, HNRNPAB, DYNC1LI2, PRKAR1B, HK2, EPRS1, PDS5B, INSM1, KIF2C, CPNE1, ANP32A, ZXDC, WDR62, CDH1, HSPA4,
NIPSNAP1, SF3B4, CCNB2, DOK1, STK4, GPRC5A, ANPEP, KLB, GTF3C3, S100A7, HSBP1, CORO1B, PPP5C, USP24, TARDBP, GNAI3, XRCC6, SOX5, PSMC1, SEC24B, AMPD1, SPTAN1, QARS, CLNS1A, DAP3,
CROCC, OGT, GOLGB1, TAOK2, HNRNPL, RFX7, PFKM, CDK3, DHX8, NOP2, NAPA, NKTR, PSMB5, CES2, ILK, SETX, CDV3, ACTBL2, CIZ1, NHP2, MAPK7, RPS18, SF3B1, WNK2, EPHA1,
EBNA1BP2, POLR1C, DSP, ANXA6

Set: PKM
pyruvate kinase, muscle. This gene encodes a protein involved in glycolysis. The encoded protein is a pyruvate kinase that catalyzes the transfer of a phosphoryl group from phosphoenolpyruvate to ADP, generating ATP and pyruvate. This protein has been shown to interact with thyroid hormone and may mediate cellular metabolic effects induced by thyroid hormones. This protein has been found to bind Opa protein, a bacterial outer membrane protein involved in gonococcal adherence to and invasion of human cells, suggesting a role of this protein in bacterial pathogenesis. Several alternatively spliced transcript variants encoding a few distinct isoforms have been reported. [provided by RefSeq, May 2011] (NCBI Entrez Gene Database, 5315)
Link: http://www.ncbi.nlm.nih.gov/gene/5315
